Organism: Macaca mulatta
Source: Gene Ontology annotations
Aspect: biological process
Evidence codes: IBA biological aspect of ancestor; IEA electronic annotation

Genes annotated directly: involved in, IEA (5):
- CUL3 (cullin 3)
- RB1 (RB transcriptional corepressor 1)
- CDC20 (cell division cycle 20)
- PLK1 (polo like kinase 1)
- NSMCE2 (NSE2 (MMS21) homolog, SMC5-SMC6 complex SUMO ligase)

Genes annotated directly: involved in, IBA (5):
ANAPC7 ANAPC11 CDC16 CDC23 ANAPC5

Further genes annotated to more specific terms (4):
- SKA3 (spindle and kinetochore associated complex subunit 3)
- MAD2L1BP (MAD2L1 binding protein)
- SKA1 (spindle and kinetochore associated complex subunit 1)
- PRAP1 (proline rich acidic protein 1)

GO term: positive regulation of mitotic metaphase/anaphase transition
Any process that activates or increases the frequency, rate or extent of the cell cycle process in which a cell progresses from metaphase to anaphase during mitosis, triggered by the activation of the anaphase promoting complex by Cdc20/Sleepy homolog which results in the degradation of Securin.
Identifier: GO:0045842
Synonyms: up regulation of mitotic metaphase/anaphase transition; up-regulation of mitotic metaphase/anaphase transition; upregulation of mitotic metaphase/anaphase transition
Parent terms: is a regulation of mitotic metaphase/anaphase transition; is a positive regulation of mitotic nuclear division; is a positive regulation of mitotic sister chromatid separation; is a positive regulation of mitotic cell cycle phase transition; is a positive regulation of metaphase/anaphase transition of cell cycle
Regulates: positively regulates metaphase/anaphase transition of mitotic cell cycle
Child terms with annotated genes: negative regulation of mitotic spindle assembly checkpoint signaling (4)
